Organism: Xenopus laevis
Source: Alliance of Genome Resources disease annotations
Evidence codes: IEA electronic annotation

Associated genes (2):
- elovl4.L (ELOVL fatty acid elongase 4 L homeolog): implicated via orthology, IEA based on ELOVL4 (Hsa)
- elovl4.S (ELOVL fatty acid elongase 4 S homeolog): implicated via orthology, IEA based on ELOVL4 (Hsa)

Disease: spinocerebellar ataxia 34
An autosomal dominant cerebellar ataxia that is characterized by papulosquamous, ichthyosiform plaques at birth and progressive ataxia, dysarthria, nystagmus and hyporeflexia, has material basis in mutation in the ELOVL4 gene.
Identifier: DOID:0050981
Synonyms: erythrokeratodermia - ataxia; erythrokeratodermia with ataxia; Giroux Barbeau syndrome; spinocerebellar ataxia type 34
Parent terms: is a autosomal dominant cerebellar ataxia; is a Genetic Skin Diseases
